Organism: Homo sapiens
Source: Enrichr library TISSUES Experimental 2025
Set type: genes or proteins expressed in a tissue or cell type
Resource: https://tissues.jensenlab.org/Search

Genes (1213):
DNAJB1, THRSP, HTN3, BMP3, FFAR4, LCTL, SF3B1, GOT2, HTR1D, MARF1, LCE3D, RNASE9, LIPK, TBX19, OR8B4, IFNA13, TMEM184A, SLC9C2, SPATA9, RNF20, MYO1A, LRRC9, ZAR1L, GLYR1, NCDN,
PDXP, PLA2G10, PGLYRP3, NDUFS2, GNAQ, SERPINB3, LAP3, ELAVL3, HSP90AA1, FOXF1, RTL4, AQP5, RAN, TNS1, LRRC53, OR56B4, PCYT2, GMNC, SPECC1L, NODAL, CADM1, CCL28, MAGEH1, NCAM2, FTMT,
PCLAF, TULP2, FBXL5, ATP6V0A4, PODNL1, GLIS1, HDGFL3, RAB12, DDX39B, APCDD1L, SYPL2, NKX3-2, IL25, CALML5, LKAAEAR1, KIAA2012, PAFAH1B1, MAP6, CENPI, DNAJB13, PRDX2, FSCN3, FRRS1L, SSMEM1, EIF5,
PCDHB8, DNM2, IFNA7, WNK4, SPDYC, SUN2, TTLL2, ANGPTL5, YPEL2, DDOST, PACSIN1, MDC1, CPA6, GTF2I, GJD4, BTBD18, IL36B, NUPR1, PITX3, NDUFS3, CLEC4D, SEMG2, MGAT4A, LRRC74A, CALHM3,
CCDC150, BCLAF1, GPR78, SIRT2, SLC71A1, OR9K2, DYNC1LI2, ROCK2, CYP4Z1, SLC22A25, TKT, BPIFB2, HSP90AB1, PLA2G4E, KLF3, PDE1B, IFNA2, MAGEB10, MS4A12, GTF3C1, C2CD4A, RNF17, TRIM2, P4HA3, GANAB,
PLEKHS1, ADIPOR1, ANO1, ABI2, KRT71, UBE2U, RLIM, WDR82, SFXN1, STXBP1, KPNA7, CDX4, GPR150, FITM1, GOT1L1, FAM120AOS, HSPA5, GNAT1, OVCH1, OXCT2, CD300C, MS4A6A, TTC7B, LINGO4, PITPNA,
TRAPPC10, INO80B, JAZF1, CCL20, DEFB131A, PLET1, ARCN1, ESPL1, ASB10, FOXN4, EPM2AIP1, GTF2H5, GSTO1, ASTL, LHX5, ATP6V1B2, SALL1, HNRNPA3, NFE2L1, SCTR, SUPT16H, OLA1, AP2M1, RPL6, TBC1D28,
SLA2, NOBOX, DOCK4, GGN, PDE6C, FGFBP2, DNAJA4, OR8K1, HDGFL2, RAD21, PDS5B, TLN1, EPGN, IFRD2, SH3GL2, LOC102724652, NFE2L2, PRR27, TAS2R42, FAM169A, RIPPLY3, ALDOC, NOTO, ACSM4, MICB,
PIM3, LOC100288966, TAS2R4, AMN, PARPBP, ALDH9A1, OBP2A, ERP29, SPTBN1, PRH2, CTDSP2, TMEM258, AMDHD1, RPL13A, PIK3C3, CHD4, MTCH1, KCNE1, TDRD10, GPS2, ZBTB35, ZNF224, EXOC5, NPIPA9, FAM9B,
TM4SF19, AMPH, OR51F2, ADGRG3, SYS1, SORBS1, SMARCC2, OR4K15, ATP5PB, VCP, PRR33, ATXN10, LTB4R2, EIF4A2, OR10Q1, IFNA16, OAZ1, ALDH6A1, ATP2B4, AADACL2, NRGN, CDHR4, CDT1, CDCA2, MYF5,
RAPGEF5, ARHGEF33, ASTN1, TMEM14A, HOXA7, ATP6V0E2, DNAJC6, KLHL2, TRIM49C, CCT7, HNRNPA2B1, MYEF2, LANCL2, APOBEC3H, AP3D1, DCLK1, SMR3B, PTPN22, SLC35F4, SERINC2, CANX, GBX2, MSL1, HSF5, RFPL4AL1,
OAT, PRKAR2B, DRC7, ECHS1, PCDHA6, SPINK8, NREP, GLYATL3, TCEAL4, KCTD12, MYH10, IFNA4, RUFY2, USO1, TMC3, CPNE5, SNTN, SLC38A4, PPIB, CTAG2, TNR, ASB15, S100Z, ABHD16A, KRT25,
JPH4, CST2, MS4A14, CRACR2B, ABCA2, TFF3, CCT3, FAM187B, RNASEK, GLI2, SYTL1, SYT5, OR6F1, FAM53A, CHP2, FAM171A1, OR6B3, SELENOK, EIF4G1, PITPNB, SEC31A, ODAM, TMEM95, RSF1, MYF6,
HIPK2, H2AP, SEPTIN7, CAPN12, ILF2, BHLHA15, PHYHIP, NMNAT2, DYNC1H1, GRK7, MTA2, NCAM1, NLRP13, UNC93A, RPN1, KRT72, CRYBB1, KRTAP23-1, RNF133, TEX12, IVL, ABAT, PDCD6IP, DUSP6, CLN3,
ITCH, KIF21B, CST5, LIPN, EIF3E, TP53TG3F, KLHL33, SIPA1L1, PAIP2B, OR52D1, TWIST2, PPP3CB, MTA3, ARL3, GRIN2A, H1-6, KLK1, RPL5, NDUFS1, MYO5A, RTN4, PFKFB1, DCXR, NARS1, TBX5,
DBX1, CCR9, TALDO1, RNASE11, PSMA6, PSD3, UHMK1, FKBP3, HOXB8, OR10X1, HOXC9, CHRNB3, EDA, ZFR, GP6, FOXS1, EFCAB3, EDDM3B, SMTNL1, HNRNPA0, IL12B, DUOXA2, ARV1, PEBP1, KRT3,
GDI1, MRPL46, GARS1, NEFM, PPT2, HTATSF1, MYOG, PFKM, ATP6V1H, CCDC47, ADGRG5, OR2K2, HNRNPA1L2, OR52E2, SRRM2, TRAPPC8, ETFB, GJA1, RPS18, TNFSF14, RTN3, HOXA6, MRGPRD, NUDC, KLLN,
KRT2, HNRNPH3, KRTDAP, KRT77, HTN1, SLC44A4, COX4I1, KRT28, SPARCL1, CCDC15, ATP1A4, APOE, P4HB, CIB4, CSRNP2, USF2, AFG3L2, DERL3, NRCAM, SMCO1, PITX2, CCDC42, TCF21, UTS2B, EIF4B,
DEFB132, AMER2, PRG2, DNMT3L, SFPQ, CNPY1, B3GALT4, GLG1, ARRDC3, KRT27, PMEL, LRRC74B, PTPRS, SERBP1, KHDC3L, IFNA14, ADCY1, GPANK1, RDH16, UMAD1, KRT37, KLHL30, RNF148, RPL7, PLCB1,
MTMR10, ZDHHC22, MEP1A, ARRB1, RAB40A, GLT6D1, MYADML2, ZNF638, CCR3, SLC51B, EPS15L1, ATAT1, FGF4, CCDC182, KLRD1, WASF3, H2AC14, USP50, MAP1B, HBA2, NPS, RSPH14, PXDNL, PSPC1, UTS2,
RABGAP1, KRT6C, LRPAP1, HOXC10, PLSCR5, DEFB113, MATN1, NPSR1, RPS5, C4B, CXCL17, B4GALT5, RAET1E, TUBA3D, SLC4A10, NPY4R2, CPXCR1, IMP4, AUNIP, HAND1, ZGRF1, UCN3, RSPO1, KIF5A, CBR1,
ANHX, SLC9A4, NF1, APMAP, HMX2, S100A5, SIGLECL1, TPI1, PIP4K2A, XKR3, EIF3CL, FMNL2, AMOT, LBX1, RPL10A, EN1, CPE, TRIM44, MAGEB17, KIF5C, ADIG, REC114, MED21, BUB1B, EFCAB12,
TXNDC8, ATP6V1E2, TROAP, HOXD11, BEX3, DBN1, ACO2, TUFM, MMP10, OR1Q1, DNM3, ABCG5, UQCRFS1, EPHB6, HOXB9, MEOX1, SPINK6, SLC12A5, TP53I13, SPTBN5, RASGRF2, AP1G1, CHRNB4, KHDC1, CLTC,
PEX5L, NDUFV1, PTPN11, KLK8, RBM46, C4BPB, ATP6V0E1, XAGE1A, ADAD1, MARCHF10, ADGRE1, DIAPH3, TIPRL, UBA2, DEPDC1B, CCDC172, KDM4E, RFPL4A, GTSF1, SLC22A24, GTF3A, STMN1, MACROH2A1, KRT33B, HASPIN,
RSPH10B, LIM2, GFPT1, LENEP, USP11, SEMG1, HPCA, TMPRSS11B, EPB41L1, SLC13A2, HEPHL1, GDI2, TMEM167A, CALHM4, HOXA1, UCHL1, EIF2S3, RGS4, KRT75, KRTAP3-3, NLRP1, KRT84, OTUD6A, NXPH1, RETNLB,
MACF1, SLC4A9, IQCF5, PROX2, COPG2, CCT5, NR6A1, QDPR, TOMM6, KLHL31, IL1RN, CLEC4E, PTPRZ1, TMIGD1, SPATA25, OR2D3, HPCAL4, SLC5A9, PDE6H, CAB39, VIM, SULT1A4, ZBTB47, IARS1, CORO2B,
GAPDHS, ANKRD61, KRT1, ADAMTSL5, OXLD1, CD164, RPN2, GRK1, SEPTIN2, TEN1, HMGB1, FOXB1, MYEOV, H1-3, RBM44, HARS1, MYO1H, DOC2B, CA2, RTN1, DDAH1, PPP1R15B, HNRNPK, CST4, DCTN1,
KPNB1, PTPRD, SFXN3, LAPTM4B, SLBP, MGAT4D, SYN1, PRSS53, GLTPD2, GPR45, RPS3, GARIN6, SH2D7, NGEF, CLASP2, OR6B1, FBXO34, KDM1A, NFS1, RTP2, METTL21C, RFX8, BPIFB1, LCE3E, FAM9A,
PRR13, YPEL3, NUMA1, INSRR, RAB11A, ETV1, ZSWIM7, TCF25, FGF3, RIC3, ABHD14A-ACY1, NANOGNB, MUC4, ATP5PD, NBEA, NNAT, KERA, MAB21L3, HSFX2, LRRC18, NLRP7, FOXC2, GRAPL, IL18RAP, HYAL3,
MGLL, HOXC5, OR10A5, RPSA, PFN3, NUTM1, BSX, DCST1, NAP1L3, OR4C3, CRACR2A, HNRNPM, NXPE3, SLC39A5, PSMD4, ABRA, DAZAP2, CLPTM1, PRPF8, TREML4, ZNF628, FFAR3, KCNJ15, DMTF1, C1QTNF2,
MRGPRE, OGA, ZBED2, P3H3, CPSF4L, ATF4, ZNF146, SLC17A3, KRT6A, CDC42SE1, CHMP2A, PEAK3, DEFB1, LGI1, HIP1, FAM110D, OR2T1, DRICH1, BPIFA2, TECR, ATP1B2, OXT, ENDOU, DNMT3B, NKPD1,
ATP6V0A1, AMY1A, STX1B, TAS2R14, EIF3I, NEURL2, ADRB3, IGSF22, CRNN, PRDX1, SP7, DPT, HEY1, CDC25C, SCGB1D4, HAL, TRIM37, MRGPRX1, TPTE, EIF2S3B, ACTR1A, APOBEC3A_B, NOP58, KIFAP3, AADACL4,
IL13, KRT38, PNLIPRP3, TAAR5, BTBD8, SOST, CLIC3, RNASE8, NAPB, ATP1A2, EBPL, NPTX1, HEATR9, STMN3, PRB4, MDM2, RTL6, WDR7, ABHD2, POU4F3, BOLL, TMED10, MAP4, PRB2, GPBP1,
CST8, KRTAP8-1, PSMD2, OR1K1, GNL1, TGM6, XKR7, ATP1B1, ITIH3, ADGRD1, ZNF80, MCCD1, TBATA, USP47, DEFB125, POLR2B, MSTN, SORT1, TMEM101, YIPF7, MSGN1, TBX4, ADAM29, SPATA32, FGL1,
MTSS1, DEFB107B, MAGEA11, ACP7, BEST2, TRPA1, KRT12, GPR31, CNTNAP1, TANC2, IL9R, CREBL2, GASK1B, CYP1A1, VPS35, MYOD1, WNK1, ANXA2R, CCAR2, STARD6, WNT8A, PFKP, CCDC6, PAQR8, ADAMTS20,
BLCAP, TCN1, CCDC17, CD1B, IL22RA1, KRT13, BTG2, OR8S1, MINK1, HCFC1R1, HEMK1, TRAP1, C2CD4B, BTN1A1, TCP11, KRT32, ADNP, SEPTIN3, NPM1, SIRPG, USP21, CYLC1, PRSS55, SHC2, SNRNP200,
SPAG11B, HESX1, TACR3, PLAAT2, TSACC, SF3B2, ARMC8, ATP2A2, GAP43, MAGEB5, OR51Q1, SPRR2F, THRAP3, TMEM212, ASMT, CAPRIN1, GABBR1, SKOR1, FOS, POMP, FAXDC2, ADGRG7, STX1A, SLC1A3, BHLHE40,
SLC2A7, DBNL, PEA15, FYRD1, CLPSL2, PAX4, LCN10, EPHX3, IL1A, PPP2R1A, BASP1, AGMO, SLC25A3, EPSTI1, C4A, RMDN3, RGPD2, SNAP25, CRHR2, PSMB1, PSMC3, P2RY2, ZNF106, M1AP, TRAK2,
RESP18, SIRPA, ELOVL5, SLC3A2, AMTN, NPLOC4, NR5A2, NME2, CD300LG, FBXO2, LANCL1, CLEC4C, IFNA8, CRISP3, PADI2, SCGB2B2, TMPRSS4, HSPA9, LRRC72, SCG2, ELL2, ARR3, P2RX1, UMOD, TNFRSF11A,
HNRNPLL, TDRD1, OR51M1, ZBED11, RHBDF1, SLC6A17, NUDT3, SUGP2, LIFR, PSMC2, CS, TEF, OR11H4, GNPTG, PKP4, RTCB, TCEAL9, ATP1A3, MMD, LRRC26, FTO, BARX2, DNAJC18, COPRS, TMEM26,
OSBPL1A, EMC1, MSANTD3, KIAA0232, OTOP1, NPIPA5, ADAR, WASHC5, NCKAP1, FOXD2, RAPGEF2, SRSF9, DRC8, AP2A1, DLST, PTF1A, JKAMP, GNAZ, MUC7, HNF4G, MFN2, ZFAND2A, HSPA1A, SEM1, BARHL2,
CASP5, EEF2, CACNG1, RPS3A, USH1G, WFDC9, DBH, HES3, SLC5A10, FOXD3, TLR9, NPIPA2, NAP1L1, QARS1, CLRN3, CATSPERQ, TNFSF4, KRT76, SOD1, IFNA17, NAE1, LDOC1, PTCHD4, SPINK13, TRPV4,
AGAP3, ANK2, LYPD2, BEND6, PCSK2, SULF2, HSP90B1, NBEAL2, SYNJ1, SAMD8, OR4N4, ATP5F1A, FES, DCTN2, ZNF474, CES5A, LILRA5, FNDC11, ANGPTL6, FBXW10B, BARHL1, TSLP, FGA, RFPL3, RDH12,
INSC, IFNA21, MARCHF6, CTSD, XRCC6, BCL2L15, NUCKS1, BHMT, TPPP, HYAL4, CKAP5, HSPA1B, HDGF, PITX1, LPO, OR51G1, FEZ2, H2BW1, IZUMO3, RPAIN, DEFB110, GPRC5A, SPINT4, STMN2, UQCRC1,
PTGIR, NLRP12, ZYG11A, MSH4, OR5L1, TBCB, PNRC2, KTN1, PARP3, SMCHD1, ENO1, NONO, NPEPPS, NXPE4, SPDYE3, CA6, ANGPTL3, LMO2, CALR, STXBP5, TEX14, RAB3A, PPA1, SPDEF, PRKCG,
GFAP, MARCKS, NLRP11, BSPH1, SIM2, LGSN, USP9X, EPS8L3, LRPPRC, TPD52L3, STATH, DDB1, BDKRB1, YWHAH, GCC2, PHACTR3, GHRL, ALAS2, BRDT, DEFB130B, OTOP3, CTRB2, CBLL2, ATP6V1A, VSNL1,
GPR139, ACER1, PSMD8, HOXA9, PRSS37, BCAP29, TMC4, SRSF1, PSMC5, MDH2, MSMB, GRXCR1, DPPA5, TLX3, LEMD1, YWHAZ, RNF4, KRT79, SLC35D3, STRBP, KRTAP20-4, SAMD15, CAMKV, TERB2, SLC14A2,
SPIC, LRRC31, FGF19, VPS51, GRIA1, EVX2, EIF4H, CNBD2, UNC5CL, NDUFA10, NAPG, NCAN, KRT36, PPIAL4A, WASF1, SUCLA2, CIB3, CKB, ADGRG4, GPR39, IFNB1, TRIML1, PGLYRP4, ASB5, CDC42BPB,
PLA2G4D, TOB1, SLC6A14, SV2A, NMBR, CCKAR, OR6B2, GLO1, NUCB1, ASB4, DPYSL2, PIK3AP1, KMO

Gene set: HEAD
